pathwaymediated
Homo sapiens, Harmonizome dataset GeneRIF Biological Term Annotations

Set type: biological term
Association: gene-biological term associations from literature-supported statements describing functions of genes
Measurement: association by literature curation

Genes (11):
KCTD6 MAPK14 CFH MAP2K3 MARCKS MIR20A KCTD21 MAPK3 VEGFA MAPK1 MMP9
